Organism: Homo sapiens
Source: Harmonizome dataset GO Cellular Component Annotations 2015
Set type: cellular component

Genes (101):
ARNT ATF1 ATF4 BRF1 CCNH CDK7 CEBPA CEBPB CREB1 DDIT3 E2F1 EDF1 ERCC1 ERCC2 ERCC3 ERCC4 ERCC5 FOXH1 GATA4 GTF2A1 GTF2A1L GTF2A2 GTF2E2 GTF2F1 GTF2F2
GTF2H1 GTF2H3 GTF2H4 GTF3C1 GTF3C2 GTF3C3 GTF3C4 GTF3C5 GTF3C6 HAND1 HIF1A HIPK2 HNRNPAB HYAL2 ING2 KAT2A MMS19 MNAT1 MYF5 MYF6 NEUROD1 NFATC2 NFYA NFYB NFYC
NKX2-5 NR1H3 POLR1G PPARG PRMT2 RB1 RXRA SMAD2 SMAD4 SNAPC4 SOX14 SOX15 SOX17 SOX18 SOX2 SOX4 SOX5 SOX8 SOX9 SUPT3H TADA3 TAF1 TAF10 TAF11 TAF12
TAF13 TAF1A TAF1B TAF1D TAF1L TAF2 TAF3 TAF4 TAF4B TAF5 TAF5L TAF6 TAF7 TAF7L TAF8 TAF9 TAF9B TBP TBPL1 TCF12 TCF3 TP53 TRIM28 TRRAP VDR
WWOX

Set: nuclear transcription factor complex
A protein complex, located in the nucleus, that is capable of associating with DNA by direct binding, or via other DNA-binding proteins or complexes, and regulating transcription. (Gene Ontology, GO_0044798)
Link: http://amigo.geneontology.org/amigo/term/GO:0044798
